# monoatomic cation transmembrane transport

Organism: Escherichia coli K-12
Source: Gene Ontology annotations
Aspect: biological process
Evidence codes: IDA direct assay; IEA electronic annotation

The process in which a monoatomic cation is transported across a membrane. Monatomic cations (also called simple cations) are positively charged ions consisting of exactly one atom.

Genes annotated directly (4):
- kdpC (K(+) transporting P-type ATPase subunit KdpC): acts upstream of or within, IDA PMID:8499455
- kdpB (K(+) transporting P-type ATPase subunit KdpB): acts upstream of or within, IDA PMID:8499455
- kdpF (K(+) transporting P-type ATPase subunit KdpF): acts upstream of or within, IDA PMID:9789555
- kdpA (K(+) transporting P-type ATPase subunit KdpA): acts upstream of or within, IDA PMID:8499455

Genes annotated directly: involved in, IEA (9):
afuC, kgtP, proP, tehA, trkG, trkH, ybjL, yfbS, yidE

Further genes annotated to more specific terms (131):
adeP, atpA, atpB, atpD, atpE, atpF, atpG, atpH, bcr, ccmA, ccmB, ccmC, ccmD, ccmE, chaA, clcA, codB, copA, corA, cusA, cusB, cusC, cusF, cvrA, cydC,
cydD, cyoA, cyoB, cyoC, cyoD, cysZ, dgoT, dppA, dppB, dppC, dppD, dppF, dtpA, dtpB, dtpC, dtpD, feoB, fhuB, fhuC, fhuD, fhuE, fhuF, fieF, fruA, frvB,
frwC, glcA, gltP, gntP, hycC, hycE, hycG, hyfB, hyfD, hyfG, hyfI, kch, kdgT, kefB, kefC, kup, lacY, lldP, mdfA, mdtM, melB, mgtA, mngA, mntH, mntP,
motA, motB, mppA, ndh, nhaA, nhaB, nikA, nikB, nikC, nikD, nikE, nuoA, nuoB, nuoC, nuoE, nuoF, nuoG, nuoH, nuoJ, nuoK, nuoL, nuoM, nuoN, panF, pitA,
plaP, pntA, pntB, puuP, rcnA, sapD, satP, setA, setB, setC, tdcC, trkA, yaaJ, ybaL, ybhF, ybhL, ybhR, ybhS, yccA, ydfJ, yebZ, yjbB, yjcE, yrbG, zitB,
zntA, zntB, znuA, znuB, znuC, zupT

Identifier: GO:0098655
Parent terms: is a monoatomic cation transport; is a monoatomic ion transmembrane transport
Child terms with annotated genes: cobalt ion transport (3); iron ion transmembrane transport (23); copper ion transmembrane transport (6); nickel cation transmembrane transport (7); sodium ion transmembrane transport (15); cadmium ion transmembrane transport (3); calcium ion transmembrane transport (4); manganese ion transmembrane transport (2); zinc ion transmembrane transport (9); potassium ion transmembrane transport (19); lithium ion transmembrane transport (3); proton transmembrane transport (72); silver ion transmembrane transport (5); magnesium ion transmembrane transport (3)
